Abnormal umbilicus morphology
Homo sapiens, Human Phenotype Ontology gene annotations

An abnormality of the structure or appearance of the umbilicus.

Identifier: HP:0001551
Synonyms: Abnormal belly button; Abnormal navel; Abnormal umbilicus
Parent terms: is a Abnormal abdominal wall morphology
Child terms with annotated genes: Umbilical hernia (330); Prominent umbilicus (7); Lozenge-shaped umbilicus (1); Inferiorly positioned umbilicus (1); Periumbilical depression (1)
Further genes annotated only to more specific terms: 334

Genes with this phenotype in their diseases (2):
- FRAS1 (Fraser extracellular matrix complex subunit 1): Fraser syndrome 1 (OMIM:219000)
- KRT1 (keratin 1): KRT1-related diffuse nonepidermolytic keratoderma (ORPHA:530838, frequent)
